Organism: Mus musculus
Source: MSigDB 2026.2.Mm, GO biological process

Members (9):
Shh, Fgfr2, Igf1, Lif, Sec24b, Foxf1, Tgfbr2, Grhl2, Gata4

Gene set: GOBP_LUNG_LOBE_MORPHOGENESIS
lung lobe morphogenesis
Exact source: GO:0060463
